# sister chromatid segregation (GO:0000819)

Organism: Drosophila melanogaster
Source: FlyEnrichr library GO Biological Process GeneRIF
Set type: genes linked to the term through PubMed papers that mention both

Genes (11):
- Brca2 (BRCA2, DNA repair associated)
- HP1e (Heterochromatin Protein 1e)
- mei-S332 (meiotic from via Salaria 332)
- Nipped-B (Nipped-B)
- pds5 (precocious dissociation of sisters 5)
- san (separation anxiety)
- Sse (Separase)
- sunn (sisters unbound)
- vtd (verthandi)
- wdb (widerborst)
- wrd (well-rounded)
